# spermatogenic failure 11

Organism: Xenopus tropicalis
Source: Alliance of Genome Resources disease annotations
Evidence codes: IEA electronic annotation

A spermatogenic failure that is characterized by autosomal dominant inheritance of oligozoospermia and in some cases teratozoospermia and/or moderate asthenozoospermia that has material basis in mutation in the KLHL10 gene on chromosome 17q21.

Associated genes (1):
- klhl10 (kelch like family member 10): implicated via orthology, IEA based on KLHL10 (Hsa)

Identifier: DOID:0070180
Synonyms: KLHL10-RELATED CONDITION; SPGF11
Parent terms: is a autosomal dominant disease; is a spermatogenic failure
